Organism: Pseudomonas aeruginosa PAO1
Source: Gene Ontology annotations
Aspect: biological process
Evidence codes: IBA biological aspect of ancestor

Genes annotated directly (1):
- PA1575 (hypothetical protein): involved in, IBA

GO term: exonucleolytic trimming to generate mature 3'-end of 5.8S rRNA from tricistronic rRNA transcript (SSU-rRNA, 5.8S rRNA, LSU-rRNA)
Exonucleolytic digestion of a pre-rRNA molecule to generate the mature 3'-end of a 5.8S rRNA molecule derived from an originally tricistronic pre-rRNA transcript that contained the Small Subunit (SSU) rRNA, the 5.8S rRNA, and the Large Subunit (LSU) rRNA in that order from 5' to 3' along the primary transcript.
Identifier: GO:0000467
Parent terms: is a rRNA 3'-end processing; part of maturation of 5.8S rRNA from tricistronic rRNA transcript (SSU-rRNA, 5.8S rRNA, LSU-rRNA)
